GALR2 (Homo sapiens): relations recorded in curated interaction databases

GALR2 interacts with GAL (HPRD) [PMID 9685625]; GNAQ (HPRD) [PMID 9685625]; NPY1R (IntAct) [PMID 24841617].